GO term: protein guanylyltransferase activity
Species: Macaca mulatta
Database: Gene Ontology annotations
Description: Catalysis of the reaction: GTP + protein = diphosphate + guanylyl-protein; mediates the addition of an guanylyl (guanosine 5'-monophosphate; GMP group) to specific residues of target proteins.
Identifier: GO:0044600
Parent terms: is a guanylyltransferase activity
Aspect: molecular function
Evidence codes: IBA biological aspect of ancestor; IEA electronic annotation

Genes annotated directly (2):
- RTCB (RNA 2',3'-cyclic phosphate and 5'-OH ligase): contributes to, IEA
- TSLIG1 (tRNA splicing ligase complex subunit 1): contributes to, IBA | enables, IEA
